Relations of Homo sapiens CRYBG2 in curated interaction databases, through Pathway Commons

CRYBG2 interacts with ATXN2 (BioGRID) [PMID 33961781]; C12orf57 (BioGRID) [PMID 33961781]; CORO1A (BioGRID) [PMID 33961781]; DDX3Y (BioGRID) [PMID 33961781]; EIF4G3 (BioGRID) [PMID 33961781]; ERF (BioGRID) [PMID 33961781]; EZH2 (BioGRID) [PMID 27634302]; HELZ (BioGRID) [PMID 33961781]; KAT14 (BioGRID) [PMID 33961781]; KLHDC3 (BioGRID) [PMID 33961781]; L3MBTL2 (BioGRID) [PMID 33961781]; LAMTOR4 (BioGRID) [PMID 33961781]; LRIF1 (BioGRID) [PMID 33961781]; MAP3K7 (BioGRID) [PMID 33961781]; MBIP (BioGRID) [PMID 33961781]; MCM8 (BioGRID) [PMID 33961781]; MGA (BioGRID) [PMID 33961781]; NEIL3 (BioGRID) [PMID 33961781]; PCGF6 (BioGRID) [PMID 33961781]; PDLIM7 (IntAct) [PMID 28514442]; PER1 (BioGRID) [PMID 33961781]; PUSL1 (BioGRID) [PMID 33961781]; RALBP1 (BioGRID) [PMID 33961781]; RPL23 (BioGRID) [PMID 33961781]; SATB2 (BioGRID) [PMID 33961781].
CRYBG2 interacts with TIGD5 (BioGRID) [PMID 33961781]; TOP3B (BioGRID) [PMID 35748872]; YEATS2 (BioGRID) [PMID 33961781]; ZZZ3 (BioGRID) [PMID 33961781].